Set: GOBP_NEGATIVE_REGULATION_OF_NUCLEOCYTOPLASMIC_TRANSPORT
Species: Mus musculus
Database: MSigDB 2026.2.Mm, GO biological process
Description: negative regulation of nucleocytoplasmic transport
Exact source: GO:0046823

Members (36):
- Akap1 (A kinase anchor protein 1)
- Angpt1 (angiopoietin 1)
- Apod (apolipoprotein D)
- Bard1 (BRCA1 associated RING domain 1)
- Cabp1 (calcium binding protein 1)
- Cd36 (CD36 molecule)
- Cdk5 (cyclin dependent kinase 5)
- Chp1 (calcineurin-like EF hand protein 1)
- Csprs (component of Sp100-rs)
- Ddx39a (DEAD box helicase 39a)
- Ei24 (etoposide induced 2.4 mRNA)
- Fam76b (family with sequence similarity 76, member B)
- Fermt1 (fermitin family member 1)
- Gbp4 (guanylate binding protein 4)
- Hdac3 (histone deacetylase 3)
- Hnf4a (hepatic nuclear factor 4, alpha)
- Mdfic (MyoD family inhibitor domain containing)
- Nf1 (neurofibromin 1)
- Nfkbia (nuclear factor of kappa light polypeptide gene enhancer in B cells inhibitor, alpha)
- Nup153 (nucleoporin 153)
- Park7 (Parkinson disease (autosomal recessive, early onset) 7)
- Pkia (protein kinase inhibitor, alpha)
- Pkig (protein kinase inhibitor, gamma)
- Rab23 (RAB23, member RAS oncogene family)
- Ranbp2 (RAN binding protein 2)
- Rangap1 (RAN GTPase activating protein 1)
- Rbm10 (RNA binding motif protein 10)
- Sirt6 (sirtuin 6)
- Sp100 (nuclear antigen Sp100)
- Sumo1 (small ubiquitin-like modifier 1)
- Tgs1 (trimethylguanosine synthase 1)
- Tpr (translocated promoter region, nuclear basket protein)
- Txn1 (thioredoxin 1)
- Ufm1 (ubiquitin-fold modifier 1)
- Ywhab (tyrosine 3-monooxygenase/tryptophan 5-monooxygenase activation protein, beta polypeptide)
- Ywhae (tyrosine 3-monooxygenase/tryptophan 5-monooxygenase activation protein, epsilon polypeptide)
